Organism: Homo sapiens
Source: Enrichr library Rummagene kinases
Set type: gene sets mined from supplementary tables of open-access papers
Resource: https://rummagene.com/

Genes (24):
BRAF, ELANE, B2M, TPMT, SRGAP1, NRAS, MTRR, CYP2C19, IDH1, DIS3, JAK3, GATA3, PRPF8, KRAS, CYP2C18, FAT1, CYP2C9, WT1, PDGFRB, SLCO1A2, STAT6, RRM1, CSF3R, CDKN2A

Gene set: PMC9000999-Table1.DOCX-0-ALK ALK
Study: PMC9000999
